Organism: Homo sapiens
Source: DSigDB
Evidence: ChEMBL activity

Targets (3):
- PRKCE (protein kinase C epsilon)
- RASGRP3 (RAS guanyl releasing protein 3)
- RASGRP1 (RAS guanyl releasing protein 1)

Compound: Phorbol 12-myristate 13-acetate
